Gene set: PMC6420765-12864 2019 5550 MOESM5 ESM.xlsx-D9 Vs D15-Unnamed 1 CENPX
Species: Homo sapiens
Database: Enrichr library Rummagene transcription factors
Study: PMC6420765
Set type: gene sets mined from supplementary tables of open-access papers
Resource: https://rummagene.com/

Genes (66):
ABRA, ADM, AHNAK2, APOA5, ARRDC4, ATP1A2, BHLHE40, C1QTNF12, CDKN1A, COL3A1, COL6A3, CSDC2, CXCL16, DPP7, DRD1, EFHD2, FAM43B, FAM47E, FAM47E-STBD1, FBXO40, FGF23, FOS, FOXO6, GDF15, GJA3,
GPRC5A, GUCA1B, HTR1B, ICAM5, IGIP, IRX4, JUN, JUNB, KCNJ4, LAYN, LMOD2, LRRC10, LUM, MAB21L2, MB, MVP, MYRF, NPNT, NR1D1, PCK1, PDK4, PIK3IP1, POSTN, PRSS35, RCN3,
REN, RRAD, SEPTIN5, SERPINE1, SHISA3, SOX8, TBX2, TESC, TINAGL1, TINCR, TMEM151A, TMEM38A, TNNI2, TRH, TXNIP, VCAM1
